# positive regulation of potassium ion transmembrane transport

Organism: Homo sapiens
Source: Harmonizome dataset GO Biological Process Annotations
Set type: biological process
Association: gene-biological process associations from curated gene annotations
Measurement: association by literature curation

Any process that activates or increases the frequency, rate or extent of potassium ion transmembrane transport. (Gene Ontology, GO_1901381)

Genes (19):
ACTN2, AKAP6, AKAP9, ANK2, ATP1B1, ATP1B2, ATP1B3, DPP6, EDN3, GAL, GALR2, KCNE1, KCNE5, KCNH2, KCNJ2, KCNQ1, NOS1AP, NPPA, RNF207

Link: http://amigo.geneontology.org/amigo/term/GO:1901381
